# Genes that correlate to GNA13 expression in both LNCaP and Du145 cells

Organism: Homo sapiens
Source: Enrichr library Enrichr Users Contributed Lists 2020
Set type: gene lists contributed by users
Resource: https://maayanlab.cloud/Enrichr

Genes (224):
AACS, ACYP1, ADAR, ADI1, ADPGK, ARPC3, ARRB2, ATF7, ATF7IP2, ATN1, ATP8A1, ATXN2, BCL7A, BRAP, C1QTNF2, CALD1, CAPS2, CCDC14, CCNB1IP1, CD14, CD2AP, CD70, CDHR3, CEP126, CERS5,
CFAP36, CFDP1, CFL2, CKAP4, CNIH1, CNOT2, COL4A6, COX14, COX6A1, CPT2, CRADD, CS, CSAD, CYP2S1, CYTH3, DAD1, DAZAP2, DDHD2, DECR1, DECR2, DNAJC14, DNAJC15, DNASE1L2, DPYSL2, DSTN,
EIF2B1, EMC9, ERMAP, ERP29, FBXW8, FERMT2, FGD6, FRS2, GABRQ, GMFB, GMPR2, GNA13, GNG4, GNPTAB, GPRC5B, GPX8, HECTD4, HINT2, HIP1R, HIRA, HLTF, IFT25, KCNQ2, KCTD10, KIF26A,
LARP4, LEMD3, LIMA1, LPCAT3, LTBR, M6PR, MAML1, MCRS1, MDH1B, MDM2, MECP2, MEST, MFAP2, MLEC, MME, MPHOSPH9, MUS81, NAMPT, NECAP1, NOVA1, NPR2, NQO1, NRIP3, NUDT10, NUDT11,
NWD1, NXPE3, OAS3, OS9, OSGEP, PAPOLA, PARP11, PCDHB13, PCDHB14, PCDHB15, PCDHB2, PCDHB8, PDLIM5, PEBP1, PFDN5, PHF7, PIP4K2C, PITPNM2, PKN3, PLCG1, PLCL2, PLSCR1, PPP2R5C, PPP4R4, PRDM2,
PRKAG1, PRR13, PRR15, PRRT4, PSMD9, PSME1, PTPN14, PTPN21, PXDN, PXN, PYM1, RAB21, RAB32, RAB35, RAB3IP, RAMP2, RASA3, RCBTB2, REEP1, RITA1, RPL6, SAMD11, SCARA3, SDR16C5, SDSL,
SEC23A, SEMA3C, SERPINI1, SETD1B, SFMBT2, SFSWAP, SLAIN1, SLC15A4, SLC20A2, SLC25A24, SLC2A13, SLC35B4, SLC43A1, SLC61A1, SMAP2, SNRNP35, SNTA1, SP1, SPRYD4, SRSF9, SSBP2, SSR3, STAC3, SUOX, SVEP1,
TARBP2, TCEA3, TCEAL3, TCEAL5, TCTN1, TCTN2, TDG, TESK1, TFCP2, TGFB1I1, TIAM1, TM7SF3, TMCC2, TMEM121, TMEM218, TMPRSS9, TMTC2, TNFRSF1A, TPM4, TRAFD1, TRAK2, TRIM14, TRIP11, TSFM, TSPAN15,
TSPAN7, TULP3, UBB, UNC119B, UNC13B, UQCC1, UTRN, VAMP1, VAV3, VPS13A, VPS37B, WWOX, ZBTB7A, ZNF121, ZNF160, ZNF268, ZNF347, ZNF454, ZNF484, ZNF605, ZNF641, ZNF665, ZNF711, ZZEF1
